Organism: Homo sapiens
Source: miEAA, miRTarBase mature

microRNAs (4):
- hsa-miR-200c-3p
- hsa-miR-4686
- hsa-miR-5001-3p
- hsa-miR-6880-3p

microRNA set: ZNF416
